Compound: PD081388
Species: Homo sapiens
Database: Probes & Drugs

Targets (5):
- CYP2C9 (cytochrome P450 family 2 subfamily C member 9): biochemical pActivity 5.75
- CYP2D6 (cytochrome P450 family 2 subfamily D member 6 (gene/pseudogene)): biochemical pActivity 5.7
- TYR (tyrosinase): biochemical pActivity 4.1
- F3 (coagulation factor III, tissue factor): cellular pActivity 8.59
- HSD11B1 (hydroxysteroid 11-beta dehydrogenase 1): biochemical pActivity 5.35; cellular pActivity 6.08
